# GADD45A

Organism: Homo sapiens
Source: miEAA, NPInter mature

microRNAs (99):
- hsa-miR-1179
- hsa-miR-1207-3p
- hsa-miR-1224-3p
- hsa-miR-1226-3p
- hsa-miR-1237-3p
- hsa-miR-124-3p
- hsa-miR-1248
- hsa-miR-1266-5p
- hsa-miR-1279
- hsa-miR-129-2-3p
- hsa-miR-1305
- hsa-miR-130b-3p
- hsa-miR-1321
- hsa-miR-135a-5p
- hsa-miR-135b-3p
- hsa-miR-143-3p
- hsa-miR-1469
- hsa-miR-182-3p
- hsa-miR-186-3p
- hsa-miR-1976
- hsa-miR-2052
- hsa-miR-2054
- hsa-miR-20a-3p
- hsa-miR-2115-3p
- hsa-miR-2116-3p
- hsa-miR-217-5p
- hsa-miR-218-2-3p
- hsa-miR-219a-1-3p
- hsa-miR-22-3p
- hsa-miR-296-3p
- hsa-miR-299-3p
- hsa-miR-29b-1-5p
- hsa-miR-29b-2-5p
- hsa-miR-302a-3p
- hsa-miR-302b-3p
- hsa-miR-302c-3p
- hsa-miR-302d-3p
- hsa-miR-3127-5p
- hsa-miR-3140-3p
- hsa-miR-3143
- hsa-miR-3145-3p
- hsa-miR-3158-3p
- hsa-miR-3162-5p
- hsa-miR-3164
- hsa-miR-3182
- hsa-miR-324-3p
- hsa-miR-345-5p
- hsa-miR-34b-3p
- hsa-miR-361-3p
- hsa-miR-362-3p
- hsa-miR-369-3p
- hsa-miR-375-3p
- hsa-miR-376c-3p
- hsa-miR-379-3p
- hsa-miR-380-3p
- hsa-miR-382-3p
- hsa-miR-411-3p
- hsa-miR-412-3p
- hsa-miR-421
- hsa-miR-4270
- hsa-miR-4280
- hsa-miR-4297
- hsa-miR-4307
- hsa-miR-4320
- hsa-miR-4326
- hsa-miR-449c-3p
- hsa-miR-452-3p
- hsa-miR-485-3p
- hsa-miR-500a-3p
- hsa-miR-500b-5p
- hsa-miR-501-3p
- hsa-miR-502-3p
- hsa-miR-506-3p
- hsa-miR-510-5p
- hsa-miR-512-3p
- hsa-miR-516a-3p
- hsa-miR-516b-3p
- hsa-miR-518a-3p
- hsa-miR-527
- hsa-miR-563
- hsa-miR-569
- hsa-miR-589-3p
- hsa-miR-590-3p
- hsa-miR-603
- hsa-miR-604
- hsa-miR-615-3p
- hsa-miR-629-3p
- hsa-miR-640
- hsa-miR-647
- hsa-miR-652-3p
- hsa-miR-655-3p
- hsa-miR-659-3p
- hsa-miR-660-5p
- hsa-miR-7-1-3p
- hsa-miR-7-2-3p
- hsa-miR-888-3p
- hsa-miR-9-3p
- hsa-miR-940
- hsa-miR-941
